Organism: Homo sapiens
Source: MSigDB 2026.2.Hs, GO biological process

Members (45):
- NR1D1 (nuclear receptor subfamily 1 group D member 1)
- IL1B (interleukin 1 beta)
- SYT11 (synaptotagmin 11)
- SBNO1 (strawberry notch homolog 1)
- TREM2 (triggering receptor expressed on myeloid cells 2)
- CD200 (CD200 molecule)
- SPHK1 (sphingosine kinase 1)
- MIR195 (microRNA 195)
- IL33 (interleukin 33)
- MIR206 (microRNA 206)
- IL18 (interleukin 18)
- MIR181C (microRNA 181c)
- CCL5 (C-C motif chemokine ligand 5)
- CD200R1L (CD200 receptor 1 like)
- TAFA3 (TAFA chemokine like family member 3)
- IGF1 (insulin like growth factor 1)
- TNF (tumor necrosis factor)
- STAP1 (signal transducing adaptor family member 1)
- MIR181B1 (microRNA 181b-1)
- IL6 (interleukin 6)
- GRN (granulin precursor)
- LDLR (low density lipoprotein receptor)
- CCR1 (C-C motif chemokine receptor 1)
- TTC1 (tetratricopeptide repeat domain 1)
- DAGLA (diacylglycerol lipase alpha)
- CALHM2 (calcium homeostasis modulator family member 2)
- PTPRC (protein tyrosine phosphatase receptor type C)
- PLCG2 (phospholipase C gamma 2)
- MMP3 (matrix metallopeptidase 3)
- IL4 (interleukin 4)
- MIR142 (microRNA 142)
- PTGS2 (prostaglandin-endoperoxide synthase 2)
- CST7 (cystatin F)
- MMP8 (matrix metallopeptidase 8)
- CD200R1 (CD200 receptor 1)
- TTBK1 (tau tubulin kinase 1)
- NUPR1 (nuclear protein 1, transcriptional regulator)
- TNFRSF1B (TNF receptor superfamily member 1B)
- MAPK1 (mitogen-activated protein kinase 1)
- CX3CL1 (C-X3-C motif chemokine ligand 1)
- LRRK2 (leucine rich repeat kinase 2)
- MAPK3 (mitogen-activated protein kinase 3)
- MIR26A1 (microRNA 26a-1)
- CCL3 (C-C motif chemokine ligand 3)
- MMP9 (matrix metallopeptidase 9)

Gene set: GOBP_REGULATION_OF_NEUROINFLAMMATORY_RESPONSE
regulation of neuroinflammatory response
Exact source: GO:0150077
